# leaf marginal meristem, shoot system meristem

Organism: Oryza sativa
Source: Plant Cell Marker DataBase
Tissue: shoot system meristem

Markers, experimental evidence (2):
- LOC_Os02g58220: PMID 11470540
- LOC_Os03g11540: PMID 11470540

Plant Ontology: PO:0025405
